Relations of Homo sapiens ACOT8 in curated interaction databases, through Pathway Commons

ACOT8 interacts with AGPS (BioGRID) [PMID 34079125]; ANPEP (BioGRID) [PMID 34709727]; BRCA1 (BioGRID) [PMID 34591612]; BRD1 (BioGRID) [PMID 31753913]; BRD8 (BioGRID) [PMID 31753913]; CAT (IntAct/BioGRID) [PMID 29568061]; CCNF (BioGRID) [PMID 36114006]; CDC26 (BioGRID) [PMID 33961781]; CFTR (IntAct) [PMID 35156780]; CIT (BioGRID) [PMID 31586073]; CLEC16A (BioGRID) [PMID 36538041]; COA7 (BioGRID) [PMID 33961781]; CUL3 (BioGRID) [PMID 35563538]; DDX39A (BioGRID) [PMID 32393512]; ESR1 (IntAct/BioGRID) [PMID 31527615]; FBXO7 (BioGRID) [PMID 27503909]; HCN3 (DIP) [PMID 26596467]; HDLBP (BioGRID) [PMID 36244648]; HSCB (IntAct/BioGRID) [PMID 28380382]; IGHA1 (IntAct) [PMID 28514442]; INS (BioGRID) [PMID 32457219]; ISG15 (BioGRID) [PMID 16009940]; KLHL23 (IntAct/BioGRID) [PMID 26186194, 28514442, 33961781]; MAPK4 (IntAct/BioGRID) [PMID 32707033]; MAPT (BioGRID) [PMID 36634849].
ACOT8 interacts with MAST1 (IntAct/BioGRID) [PMID 32707033]; MAX (BIND) [PMID 12808131]; MTMR14 (BioGRID) [PMID 27432908]; MYC (IntAct/BioGRID) [PMID 17314511]; NMRAL1 (BioGRID) [PMID 31796584]; NR3C1 (BioGRID) [PMID 31182584]; OTULIN (BioGRID) [PMID 36398858]; P4HA3 (IntAct/BioGRID) [PMID 32296183]; PDHA1 (IntAct/BioGRID) [PMID 29128334]; PEX5 (IntAct/BioGRID) [PMID 20178365, 22002062, 25416956, 30378028]; PHB1 (BioGRID) [PMID 27025967]; PLEKHA4 (BioGRID) [PMID 31091453]; PML (IntAct/BioGRID) [PMID 26186194, 28514442, 33961781]; PPIA (BioGRID) [PMID 26186194, 28514442]; PRDM16 (BioGRID) [PMID 32296183]; PTP4A1 (BioGRID) [PMID 27432908]; PTPN3 (IntAct/BioGRID) [PMID 27432908, 27880917]; RBM47 (BioGRID) [PMID 29395067]; REL (IntAct/BioGRID) [PMID 25416956, 32296183]; RNF2 (BioGRID) [PMID 24457600]; RPS18 (DIP) [PMID 26596467]; SNX21 (BioGRID) [PMID 33961781]; SP100 (BioGRID) [PMID 31753913]; TAF1 (BIND/BioGRID) [PMID 12808131, 31753913]; TMPRSS11B (BioGRID) [PMID 34709727].
ACOT8 interacts with TRIM66 (BioGRID) [PMID 31753913]; TRIM67 (BioGRID) [PMID 36215168]; TUBA1A (IntAct/BioGRID) [PMID 29568061]; USP7 (DIP) [PMID 26596467]; USP9X (DIP) [PMID 26596467]; VSTM1 (BioGRID) [PMID 33961781]; ZRANB1 (BioGRID) [PMID 35944360].